Organism: Homo sapiens
Source: DISEASES (Jensen lab), knowledge channel; confidence from 1 to 5

Genes annotated directly: confidence 5, MedlinePlus | confidence 4, UniProtKB-KW (8):
ARSB GNS GUSB HGSNAT IDS IDUA NAGLU SGSH

Genes annotated directly: confidence 4, UniProtKB-KW (6):
ARSK, GALNS, GLB1, HYAL1, SUMF1, VPS33A

Term: mucopolysaccharidosis
A lysosomal storage disease that involves the accumulation of glycosaminoglycans in the tissues and their excretion in the urine.
Identifier: DOID:12798
Synonyms: mucopolysaccharidoses
Parent terms: is a carbohydrate metabolic disorder; is a mucinoses; is a lysosomal storage disease
Child terms with annotated genes: mucopolysaccharidosis II (1); mucopolysaccharidosis VI (1); mucopolysaccharidosis III (4); mucopolysaccharidosis I (1); mucopolysaccharidosis type VII (1)
